Relations of Homo sapiens EIF1B in curated interaction databases, through Pathway Commons

EIF1B interacts with AASDHPPT (IntAct) [PMID 17353931]; ACAT1 (IntAct/BioGRID) [PMID 17353931]; ACAT2 (IntAct) [PMID 17353931]; ACP1 (IntAct) [PMID 17353931]; ACTR2 (IntAct) [PMID 17353931]; ACTR3 (IntAct/BioGRID) [PMID 17353931]; AHCY (IntAct) [PMID 17353931]; AIMP2 (IntAct) [PMID 17353931]; AK2 (IntAct) [PMID 17353931]; AKAP9 (HPRD) [PMID 12221128]; ANXA2 (IntAct) [PMID 17353931]; APEX1 (IntAct) [PMID 17353931]; ARPC4 (IntAct) [PMID 17353931]; ATG16L1 (BioGRID) [PMID 30196744]; ATP5F1D (IntAct) [PMID 17353931]; ATP5PO (IntAct) [PMID 17353931]; ATXN1 (IntAct/BioGRID) [PMID 23275563]; CACYBP (IntAct) [PMID 17353931]; CALM2 (IntAct) [PMID 17353931]; CALR (IntAct) [PMID 17353931]; CAPZA1 (IntAct) [PMID 17353931]; CBR1 (IntAct) [PMID 17353931]; CD74 (IntAct) [PMID 30833792]; CDC37 (IntAct) [PMID 17353931]; CDKN2A (IntAct) [PMID 17353931].
EIF1B interacts with CHMP4C (BioGRID) [PMID 31586073]; CKMT1A (IntAct) [PMID 17353931]; CKMT1B (IntAct) [PMID 17353931]; CMPK1 (IntAct) [PMID 17353931]; COPZ1 (IntAct) [PMID 17353931]; CSNK2B (IntAct) [PMID 17353931]; DDT (IntAct) [PMID 17353931]; DDX60 (IntAct) [PMID 30833792]; DHX9 (BioGRID) [PMID 26344197]; DSTN (IntAct) [PMID 17353931]; DVL2 (IntAct/BioGRID) [PMID 21516116]; DVL3 (IntAct/BioGRID) [PMID 32296183]; ECHS1 (IntAct) [PMID 17353931]; EEF1A2 (BioGRID) [PMID 33961781]; EEF1B2 (IntAct) [PMID 17353931]; EEF1D (IntAct) [PMID 17353931]; EEF1E1 (IntAct) [PMID 17353931]; EIF1AX (IntAct) [PMID 17353931]; EIF2D (BioGRID) [PMID 22939629, 26344197]; EIF2S1 (IntAct/BioGRID) [PMID 17353931]; EIF2S3 (IntAct/BioGRID) [PMID 17353931]; EIF3A (IntAct/BioGRID) [PMID 17353931]; EIF3B (BioGRID) [PMID 35271311]; EIF3D (IntAct/BioGRID) [PMID 17353931]; EIF3E (IntAct/BioGRID) [PMID 17353931].
EIF1B interacts with EIF3F (IntAct/BioGRID) [PMID 17353931]; EIF3G (IntAct/BioGRID) [PMID 17353931, 26344197]; EIF3H (IntAct/BioGRID) [PMID 17353931]; EIF3I (IntAct/BioGRID) [PMID 17353931]; EIF3K (IntAct/BioGRID) [PMID 17353931]; EIF3L (IntAct/BioGRID) [PMID 17353931]; EIF3M (IntAct/BioGRID) [PMID 17353931]; EIF4H (IntAct) [PMID 17353931]; ELAVL1 (BioGRID) [PMID 19322201]; ELOC (IntAct/BioGRID) [PMID 17353931]; ERH (IntAct/BioGRID) [PMID 17353931]; ETFA (IntAct) [PMID 17353931]; EWSR1 (IntAct) [PMID 17353931]; F8 (IntAct) [PMID 17353931]; FABP5 (IntAct) [PMID 17353931]; FAU (IntAct) [PMID 17353931]; FSCN1 (IntAct) [PMID 17353931]; FTSJ1 (IntAct) [PMID 17353931]; FUS (IntAct) [PMID 17353931, 32814053]; FZR1 (BioGRID) [PMID 33306668]; G3BP2 (IntAct) [PMID 17353931]; GAPDH (IntAct) [PMID 17353931]; GDI2 (IntAct) [PMID 17353931]; GOT2 (IntAct) [PMID 17353931]; GRSF1 (BioGRID) [PMID 32645484].
EIF1B interacts with HEBP2 (BioGRID) [PMID 35831314]; HMGB2 (IntAct) [PMID 17353931]; HNF4A (BIND) [PMID 14988562]; HPRT1 (IntAct/BioGRID) [PMID 17353931]; HYPK (IntAct) [PMID 17353931]; KCTD12 (IntAct) [PMID 17353931]; LARP1 (IntAct) [PMID 17353931]; LARP7 (BioGRID) [PMID 29845934]; MAPRE1 (IntAct) [PMID 17353931]; MIF (IntAct) [PMID 17353931]; MRPL43 (IntAct) [PMID 17353931]; MTDH (IntAct) [PMID 17353931]; MXRA5 (IntAct) [PMID 17353931]; MYL12A (IntAct/BioGRID) [PMID 17353931]; MYL6 (IntAct) [PMID 17353931]; NAA50 (IntAct) [PMID 17353931]; NPM1 (BioGRID) [PMID 35271311]; NUDC (IntAct) [PMID 17353931]; NUDCD2 (IntAct) [PMID 17353931]; NUDT21 (IntAct) [PMID 17353931]; OAT (IntAct) [PMID 17353931]; OTUB1 (IntAct) [PMID 17353931]; PAICS (IntAct) [PMID 17353931]; PARD3 (IntAct) [PMID 17353931]; PCBP1 (IntAct) [PMID 17353931].
EIF1B interacts with PCMT1 (IntAct/BioGRID) [PMID 17353931]; PCNA (IntAct) [PMID 17353931]; PCNT (HPRD) [PMID 12221128]; PDCD5 (IntAct) [PMID 17353931]; PDLIM1 (IntAct) [PMID 17353931]; PEX19 (IntAct/BioGRID) [PMID 21988832]; PFDN2 (IntAct) [PMID 17353931]; PFDN4 (IntAct) [PMID 17353931]; PGRMC1 (IntAct) [PMID 17353931]; PIN1 (IntAct) [PMID 17353931]; PINX1 (IntAct) [PMID 17353931]; PLS3 (IntAct) [PMID 17353931]; POLR2H (IntAct) [PMID 17353931]; POTEI (BioGRID) [PMID 33961781]; PPP2R1A (IntAct) [PMID 17353931]; PRMT1 (IntAct) [PMID 17353931]; PSMA2 (IntAct) [PMID 17353931]; PSMA3 (IntAct) [PMID 17353931]; PSMA6 (IntAct) [PMID 17353931]; PSMA7 (IntAct) [PMID 17353931]; PSMB3 (IntAct) [PMID 17353931]; PSMB7 (IntAct) [PMID 17353931]; PSMD13 (IntAct) [PMID 17353931]; PSMD6 (IntAct) [PMID 17353931]; PSME3 (IntAct) [PMID 17353931].
EIF1B interacts with PSPC1 (BioGRID) [PMID 35271311]; RAB7A (IntAct/BioGRID) [PMID 17353931]; RANBP1 (IntAct) [PMID 17353931]; RARA (BioGRID) [PMID 35271311]; RBBP4 (IntAct) [PMID 17353931]; RBCK1 (HPRD) [PMID 11694571]; REXO2 (IntAct) [PMID 17353931]; RHEB (IntAct) [PMID 17353931]; RHOB (IntAct) [PMID 19637314]; RPA3 (IntAct/BioGRID) [PMID 17353931]; RPL18A (IntAct) [PMID 17353931]; RPL22 (IntAct) [PMID 17353931]; RPL26 (IntAct) [PMID 17353931]; RPL29 (IntAct) [PMID 17353931]; RPL3 (IntAct) [PMID 17353931]; RPL31 (IntAct) [PMID 17353931]; RPL32 (IntAct) [PMID 17353931]; RPL35 (IntAct) [PMID 17353931]; RPL36 (IntAct) [PMID 17353931]; RPS10 (IntAct) [PMID 17353931]; RPS11 (IntAct/BioGRID) [PMID 17353931]; RPS14 (IntAct) [PMID 17353931]; RPS16 (IntAct/BioGRID) [PMID 17353931, 35271311]; RPS19 (IntAct) [PMID 17353931]; RPS26 (IntAct) [PMID 17353931].
EIF1B interacts with RPS28 (IntAct) [PMID 17353931]; RPS29 (IntAct/BioGRID) [PMID 17353931]; RPS3A (IntAct/BioGRID) [PMID 17353931]; RPS9 (IntAct/BioGRID) [PMID 17353931]; RUVBL1 (IntAct) [PMID 17353931]; SAR1A (IntAct) [PMID 17353931]; SEC11A (IntAct) [PMID 17353931]; SEPHS1 (IntAct) [PMID 17353931]; SET (IntAct) [PMID 17353931]; SHMT2 (IntAct/BioGRID) [PMID 17353931]; SOD2 (IntAct) [PMID 17353931]; SPG21 (IntAct/BioGRID) [PMID 32296183]; SRP14 (IntAct) [PMID 17353931]; SSR4 (IntAct) [PMID 17353931]; STRAP (IntAct) [PMID 17353931]; TAF1 (BIND) [PMID 12808131]; TAGLN2 (IntAct/BioGRID) [PMID 17353931]; TALDO1 (IntAct) [PMID 17353931]; TBCA (IntAct) [PMID 17353931]; TJP2 (BioGRID) [PMID 26344197]; TKT (IntAct) [PMID 17353931]; TNIP2 (BioGRID) [PMID 27609421]; TP53BP1 (IntAct) [PMID 17353931]; TPM3 (IntAct) [PMID 17353931]; TPT1 (IntAct) [PMID 17353931].
EIF1B interacts with TRIM38 (IntAct/BioGRID) [PMID 25416956]; TSN (IntAct) [PMID 17353931]; TSR1 (IntAct/BioGRID) [PMID 17353931]; TUBG1 (HPRD) [PMID 9566969, 11694571]; TUBG2 (HPRD) [PMID 9566969]; TUBGCP2 (HPRD) [PMID 11694571]; TUBGCP5 (HPRD) [PMID 11694571]; TUBGCP6 (HPRD) [PMID 11694571]; TXN (IntAct) [PMID 17353931]; UBAC1 (IntAct) [PMID 17353931]; UBE2D1 (IntAct) [PMID 17353931]; UBE2I (IntAct) [PMID 17353931]; UBE2L3 (IntAct) [PMID 17353931]; UBE2V2 (IntAct) [PMID 17353931]; UCHL1 (IntAct) [PMID 17353931, 32814053]; UCHL5 (IntAct) [PMID 17353931]; VAMP3 (IntAct) [PMID 17353931]; VEPH1 (IntAct) [PMID 17353931]; YARS1 (IntAct/BioGRID) [PMID 17353931, 26344197]; ZRANB1 (BioGRID) [PMID 35944360].